Organism: Mus musculus
Source: miEAA, GO Annotations indirect mature

microRNAs (13):
mmu-miR-124-3p, mmu-miR-140-5p, mmu-miR-149-5p, mmu-miR-15a-5p, mmu-miR-17-5p, mmu-miR-210-3p, mmu-miR-223-3p, mmu-miR-26a-5p, mmu-miR-27b-3p, mmu-miR-324-3p, mmu-miR-340-5p, mmu-miR-34b-5p, mmu-miR-9-5p

microRNA set: chemokine (C-X-C motif) ligand 12 signaling pathway (GO:0038146)
